Set: intracellular organelle lumen
Species: Homo sapiens
Database: Harmonizome dataset GO Cellular Component Annotations 2023
Description: An organelle lumen that is part of an intracellular organelle. (Gene Ontology, GO_0070013)
Link: http://amigo.geneontology.org/amigo/term/GO:0070013
Set type: cellular component
Association: gene-cellular component associations from curated gene annotations
Measurement: association by literature curation

Genes (857):
A1BG, AADAT, AASS, ABAT, ABCE1, ABHD10, ACAA2, ACAD10, ACAD8, ACADL, ACADM, ACADS, ACADSB, ACADVL, ACAN, ACAT1, ACE2, ACLY, ACO2, ACOT2, ACOT9, ACP6, ACSF2, ACSF3, ACSM1,
ACSM2A, ACSM2B, ACSM3, ACSM4, ACSM5, ACSM6, ACSS1, ACSS2, ACSS3, ACTR10, ACTR1B, ACTR2, ADAM10, ADAM17, ADAMTS13, ADAMTS5, ADAMTS7, ADAMTSL1, ADAMTSL4, ADHFE1, ADPRS, AFP, AGL, AGRN, AGRP,
AGXT2, AHSG, AK4, AKR1B15, ALAD, ALAS1, ALAS2, ALB, ALDH1B1, ALDH1L2, ALDH2, ALDH4A1, ALDH5A1, ALDH6A1, ALDH7A1, ALDOA, ALDOC, ALKBH7, ALOX5, AMBN, AMELX, AMH, AMPD3, AMT, AMTN,
ANO8, AP4B1, AP4E1, AP4M1, AP4S1, APAF1, APEH, APLP2, APOA1, APOA2, APOA4, APOA5, APOB, APOE, APOL1, APP, ARG2, ARHGAP11B, ARL2, ARL2BP, ARMC8, ARPC5, ARSA, ARSB, ARSD,
ARSF, ARSG, ARSH, ARSI, ARSJ, ARSK, ARSL, ASAH1, ASPNAT, ATG7, ATP5F1A, ATP5F1B, ATP5F1C, ATP5F1D, ATP5F1E, ATP5PB, ATXN3, AUH, B2M, BACE1, BCAN, BCAT2, BCKDHA, BCKDHB, BCKDK,
BCO2, BDH1, BDNF, BGLAP, BGN, BIN2, BLOC1S1, BMP15, BMP4, BOLA3, BPIFB2, BPNT2, BTD, C1orf35, C1QBP, C3, C4A, CA5A, CA5B, CAB39, CALML5, CALR, CALR3, CALU, CAMP,
CAND1, CANT1, CANX, CAPN1, CASQ1, CAT, CBR4, CCAR2, CCNA2, CCNB1, CCT8, CD63, CDA, CDH2, CDK1, CDK13, CES1, CFD, CFP, CGA, CGB3, CHGB, CHIT1, CHRDL1, CKAP4,
CLN6, CLPP, CLPX, CNN2, CNPY3, COASY, COL10A1, COL11A1, COL11A2, COL12A1, COL13A1, COL14A1, COL15A1, COL16A1, COL17A1, COL18A1, COL19A1, COL1A1, COL1A2, COL20A1, COL21A1, COL22A1, COL23A1, COL24A1, COL25A1,
COL26A1, COL27A1, COL28A1, COL2A1, COL3A1, COL4A1, COL4A2, COL4A3, COL4A4, COL4A5, COL4A6, COL5A1, COL5A2, COL5A3, COL6A1, COL6A2, COL6A3, COL7A1, COL8A1, COL8A2, COL9A1, COL9A2, COL9A3, COLGALT1, COLGALT2,
COMMD3, COMMD9, COQ3, COQ5, COTL1, CP, CPS1, CRISP3, CRISPLD2, CRTAP, CS, CSF1, CSF3, CSH1, CSNK2B, CSPG4, CSPG5, CST3, CSTB, CTSB, CTSC, CTSD, CTSH, CTSL, CTSS,
CTSZ, CXCL1, CYFIP1, CYP11A1, CYP27A1, CYP2W1, D2HGDH, DAG1, DARS2, DBNL, DBT, DCN, DDX3X, DECR1, DEFA1, DEFA3, DEFA4, DEFA5, DEFA6, DEFB1, DEFB103A, DEFB4A, DERA, DGLUCY, DGUOK,
DHFR2, DHTKD1, DLAT, DLD, DLST, DMGDH, DMP1, DNAJA3, DNAJB11, DNAJC10, DNAJC3, DYNLT1, EBI3, ECHS1, ECI1, EEF1A1, EEF2, EGFR, ELAC2, ENAM, EOGT, ERAL1, ERAP1, ERAP2, ERBB4,
ERLEC1, ERO1A, ERO1B, ERP29, ERP44, ESD, ETFA, ETFB, ETFBKMT, ETFDH, ETHE1, ETNPPL, EVA1A, F10, F2, F3, F5, F7, F8, F9, FAHD1, FAM20C, FARS2, FASTK, FASTKD1,
FASTKD2, FASTKD3, FASTKD4, FASTKD5, FBN1, FCN1, FDX1, FDX2, FDXR, FECH, FGA, FGF23, FGG, FGL2, FH, FKBP14, FLG2, FMO1, FMOD, FN1, FOLR3, FOXO3, FOXO3B, FOXRED2, FPGS,
FSTL1, FSTL3, FTH1, FTMT, FUCA2, FURIN, FXN, GADD45GIP1, GANAB, GARS1, GAS6, GCDH, GCG, GCSH, GFM1, GFM2, GGH, GH1, GH2, GHRL, GIP, GLB1, GLDC, GLRX5, GLS,
GLS2, GLUD1, GLYAT, GMFG, GNS, GOLGA7, GOLIM4, GOLM1, GOT2, GPC1, GPC2, GPC3, GPC4, GPC5, GPC6, GPI, GPT2, GPX1, GPX7, GPX8, GRPEL1, GSDMD, GSN, GSR, GSTK1,
GSTP1, GSTZ1, GUSB, GYG1, H6PD, HADHA, HARS2, HBA1, HBB, HIBADH, HIBCH, HK3, HMGB1, HMGCL, HMGCS2, HOGA1, HP, HPX, HRC, HS3ST1, HSD17B10, HSD17B8, HSP90AA1, HSP90AB1, HSP90B1,
HSP90B2P, HSPA1A, HSPA1B, HSPA5, HSPA6, HSPA8, HSPA9, HSPD1, HSPE1, HSPG2, HSPH1, HTD2, HUWE1, HYKK, HYOU1, IARS2, IBA57, IDH1, IDH2, IDH3A, IDH3B, IDH3G, IGFBP1, IGFBP3, IGFBP4,
IGFBP5, IGFBP7, IL12A, IL12B, IL23A, IL6, ILF2, IMPDH1, IMPDH2, INS, INSR, ISCA1, ISCA2, ISCU, ITIH2, IVD, JAK2, JMJD8, JUP, KARS1, KCMF1, KERA, KNG1, KPNB1, KRT1,
KRT17, KTN1, LACTB2, LALBA, LAMB1, LAMB2, LAMC1, LARS2, LDHAL6B, LGALS1, LIAS, LIPC, LIPT1, LIPT2, LONP1, LRG1, LRRK2, LTA4H, LTBP1, LTF, LUM, LYRM4, LYRM7, LYZ, MAIP1,
MANF, MAPK1, MAPK14, MAPK3, MARS2, MATN3, MBTPS1, MCAT, MCCC1, MCCC2, MCEE, MDH2, ME2, ME3, MECR, MELTF, MEN1, MEPE, METTL15, METTL17, METTL4, MFGE8, MGAT4A, MIA3, MINPP1,
MLIP, MLYCD, MMAA, MMAB, MMP11, MMP14, MMP16, MMP8, MMP9, MMUT, MNDA, MPST, MRM1, MRM2, MRM3, MRPL58, MRRF, MSLN, MTERF1, MTERF2, MTERF4, MTG1, MTG2, MTHFD1L, MTHFD2,
MTHFD2L, MTHFS, MTRES1, MTRF1L, MTTP, MUC1, MUC12, MUC13, MUC15, MUC16, MUC17, MUC19, MUC2, MUC20, MUC21, MUC3A, MUC3B, MUC4, MUC5AC, MUC5B, MUC6, MUC7, MUCL1, MVP, MXRA8,
MYDGF, MZB1, NADK2, NAGS, NARF, NAXD, NAXE, NCAN, NDUFA9, NDUFAB1, NDUFAF7, NDUFB8, NDUFS1, NDUFS2, NDUFS3, NDUFS7, NDUFS8, NFS1, NGF, NIT2, NME2, NMNAT3, NOTUM, NR3C1, NSUN3,
NSUN4, NT5M, NUBPL, NUCB1, NUDT1, NUDT13, NUDT2, NUDT9, OAT, OGDH, OGDHL, OGG1, OGN, OLFM4, OMD, ORM1, OS9, OSCAR, OSTF1, OTC, OXA1L, OXCT1, OXCT2, P3H1, P3H2,
P4HA1, P4HA2, P4HA3, P4HB, PAFAH1B2, PAM16, PCCA, PCCB, PCK2, PCSK5, PCSK6, PCSK9, PDAP1, PDE12, PDE2A, PDGFA, PDGFB, PDGFC, PDGFD, PDHA1, PDHA2, PDHB, PDHX, PDIA3, PDIA5,
PDIA6, PDK1, PDK2, PDK3, PDK4, PDP1, PDP2, PDPR, PDSS1, PDSS2, PENK, PFKL, PGAM1, PGLYRP1, PGM1, PGM2, PHYKPL, PITRM1, PITX3, PKM, PLAUR, PLEKHO2, PNP, PNPLA2, PODXL2,
POGLUT1, POGLUT2, POLDIP2, POLG, POLG2, POLRMT, PPA2, PPBP, PPIA, PPIB, PPIE, PPIL2, PPM1K, PPTC7, PRDX3, PRDX4, PRDX5, PRELP, PRG2, PRG3, PRIMPOL, PRKCSH, PRL, PRLR, PROC,
PRORP, PROS1, PROZ, PRSS23, PRSS3, PSMA2, PSMA5, PSMB1, PSMB7, PSMC2, PSMC3, PSMD11, PSMD12, PSMD13, PSMD14, PSMD2, PSMD3, PSMD6, PSMD7, PTCD1, PTGS2, PTPN6, PUS1, PYCR1, PYCR2,
PYGL, PYROXD2, QARS1, QPCT, QSOX1, RAB33B, RARS2, RCAN1, RDH5, REXO2, RHBDF2, RIDA, RNASEL, RNASET2, RPS3, SAA1, SARDH, SARS2, SCGB3A2, SCO2, SDC1, SDC2, SDC3, SDC4, SDF4,
SELENOF, SELENOM, SERPINA1, SERPINA10, SERPINC1, SERPIND1, SERPING1, SERPINH1, SERPINI1, SGCG, SHH, SHISA5, SHMT2, SIRT3, SIRT4, SIRT5, SLC27A2, SMDT1, SOD1, SOD2, SOD3, SPARC, SPARCL1, SPON1, SPP1,
SPP2, SPTAN1, SRP14, SSBP1, STC2, STS, SUCLA2, SUCLG1, SUCLG2, SUMF1, SUMF2, SUOX, SUPV3L1, SYNE2, TCN1, TEFM, TFAM, TFB1M, TFB2M, TGFB1, TGOLN2, THBS1, THEM4, THEM5, TIMM44,
TIMP1, TIMP2, TK1, TMEM132A, TMLHE, TNC, TNFAIP6, TOR1A, TOR1B, TOR2A, TOR3A, TOR4A, TP53AIP1, TRIT1, TRMT10C, TRMT5, TRMT61B, TRNT1, TSFM, TSPAN14, TSPAN15, TSPAN33, TSPAN5, TSPO, TST,
TWNK, TXN2, TXNDC12, TXNDC16, TXNDC5, TXNRD2, TYMS, UGGT1, UGGT2, UMOD, UQCC2, VCAN, VCL, VCP, VCPIP1, VGF, VWA1, WARS2, WFS1, WNT1, WNT3, WNT3A, WNT4, WNT5A, WNT5B,
WNT6, WNT7A, WNT7B, XRCC6, YARS2, YPEL5, ZG16
